Organism: Homo sapiens
Source: Harmonizome dataset GeneSigDB Published Gene Signatures
Set type: PubMedID
Association: gene-PubMedID associations by PubMedID of publication reporting gene signature
Measurement: association by data aggregation

Genes (22):
IL6, IL12A, IL5, TXLNA, IL18, IFNG, CXCL8, LTA, ACTB, IL2, IL7, IL4, IL13, IL10, IL1A, IL12B, TNF, IL3, IL15, IL16, IL1B, GAPDH

Gene list: 11573962-Table4
Study: PMID:11573962
Link: http://genesigdb.org/genesigdb/signaturedetail.jsp?signatureId=11573962-Table4
